Organism: Homo sapiens
Source: ChEA3 tissue library, hematopoietic
Content: genes co-expressed with the factor in samples of this tissue

Co-expressed genes (300):
SOX2, OTX2, C2CD4C, SOX14, DUSP9, HOXC13, POU5F1, COL2A1, GPC4, GBX1, GPC3, NKX2-2, EEF1A2, KIF1A, EMILIN3, FAM131C, LINGO1, SMIM10L2A, NKX6-1, PALM3, TMEM59L, ART5, GPRC5B, CAMSAP3, CERS1,
CNN2P12, NKX2-4, KCNS3, SYPL2, GSTM3P1, RP11-746P2.3, GOLGA2P7, GABRA5, ELOVL2, KCNJ4, HOXD13, PEG10, C1QL4, RPL4, PTPRU, SHISA3, SALL3, PCSK9, CDKN2A, FSTL5, SH2D5, CDC20, DAZL, COL18A1, RP11-5P18.10,
SMTNL2, SSR3, SPTBN2, SLC6A8, SLC26A10P, PACSIN3, TUBB2B, VAX2, RP11-178C3.8, ASPNAT, MTCO1P42, CRYBB3, CKB, FA2H, NALF2, PLAAT1, SLC7A3, TOMM40, COL26A1, KLRG2, CCNO, CBS, LHX2, LGR4, FAM43B,
TMEM54, SAPCD2, VWA1, ARHGAP39, UBE2S, KISS1R, C1QL1, GMPS, SCARF2, APOE, MAGEA4, UBE2SP1, DNAJC6, GNG13, CD24, GABRQ, PRIMA1, PLK1, B4GALNT4, CARM1, RP11-471G13.5, SPINT2, RP11-760D2.10, LGI2, EFNA2,
RBM42, RBMY2QP, RPRM, COL25A1, KLHL17, FAM171A1, ICAM5, SLC4A11, CD276, JAG2, YIF1B, PSMD8, BRSK2, FEZF1, GATAD2A, NR2F6, RP11-713C19.1, MDK, NKX3-2, EPOP, POU3F2, ADAM11, HS6ST2, UBE2SP2, RAVER1,
ARHGEF25, IRS4, TUBA1C, FNDC4, CTXN1, CDC20P1, B4GALNT3, UBA2, EIF5A, PTGER3, RP11-472G23.3, TENT5D, UCHL1, RAC3, DPYSL5, AEN, PSAT1, FOXD3, MAFA, GBX2, MYC, TRAP1, UBL4A, EFNB1, PKM,
KIF2C, CBARP, PTPRF, RIMS4, OR2H2, GDF1, VCY, VCY1B, EN2, NOC2L, CLUH, PSMD3, RAB6B, INPP5J, YBX1, RCOR2, CTC-457E21.5, HSD11B2, TRIM15, GLO1, TTLL12, SLC35D3, EIF4G1, ALX1, SEPTIN8,
RP11-573D15.1, TRIM9, HOXD12, SMARCA1, AC007325.2, SOX8, LEPR, CSPG5, MAGEA2, PPP4R4, TPX2, ATAD3A, POU3F1, AC009133.23, FZD9, GATA5, SCGN, HOXA13, SENP3, PPP1R14A, ODC1, ROBO2, ELK1, PTMS, ABCA3,
CHERP, OLFM2, NACC1, FOXA1, ME1, LRFN4, DVL1, PSMG1, TRIM28, MARCKSL1, NEO1, WNK2, PRSS12, EIF4A1, TFRC, SCRIB, PPAN, CALM3, C1QBP, CDX2, RANGAP1, RTN4RL1, VPS37D, PRSS35, RPS2,
ARHGAP36, PFN2, KHSRP, SERBP1, UBE2M, HK1, FBXO2, CELSR2, KLHL25, ELOVL4, BTBD1, COX5A, RP11-357K9.2, HES6, EIF3B, CACNA2D2, STIP1, PDZD4, EMD, MYO10, PRSS3P4, FGFR3, PGRMC1, DAG1, DLX5,
RP11-364B14.3, ZBTB45P2, MYH10, SEC11A, BOP1, SFRP5, NRARP, HSPA12A, IRX2-DT, PODXL2, MTA1, OGDHL, NLGN2, FOXN4, SYT6, LSM4, CENPV, ERICH2, SPINDOC, RBPMS2, CYC1, MGAT4B, TGIF2LY, KCTD8, SMS,
KLC2, SAE1, FKBP4, VARS1, NSMF, ZNF536, DBN1, CDO1, KIFC1, LHB, DLX1, CA8, CCNB1, CDK16, SOWAHA, B4GALNT1, RCC1, HDLBP, RECQL4, PGAM1, HS3ST6, PCDHB5, SCAF1, ICMT, FASN

Transcription factor: SOX21 (SRY-box transcription factor 21)
